# regulation of smooth muscle cell differentiation (GO:0051150)

Organism: Mus musculus
Source: miEAA, GO Annotations indirect mature

microRNAs (14):
mmu-miR-106b-5p mmu-miR-141-3p mmu-miR-17-5p mmu-miR-1a-3p mmu-miR-200a-3p mmu-miR-200b-3p mmu-miR-200c-3p mmu-miR-20a-5p mmu-miR-324-3p mmu-miR-335-3p mmu-miR-338-3p mmu-miR-429-3p mmu-miR-494-3p mmu-miR-758-3p
